Organism: Homo sapiens
Source: Harmonizome dataset GeneSigDB Published Gene Signatures
Set type: PubMedID
Association: gene-PubMedID associations by PubMedID of publication reporting gene signature
Measurement: association by data aggregation

Genes (2082):
AAMDC, AAMP, AANAT, AARS1, ABCB10, ABCC1, ABCD4, ABCF1, ABCF2, ABL1, ABRACL, ACAA1, ACADS, ACE, ACIN1, ACO2, ACOT7, ACOX1, ACP1, ACP2, ACRBP, ACSL4, ACSL5, ACTL6A, ACTR10,
ACTR1B, ACTR2, ACVRL1, ACYP1, ADAM10, ADAM15, ADAM3A, ADAM5, ADAM8, ADAR, ADARB1, ADCYAP1R1, ADGRB1, ADGRE5, ADPGK, ADSL, ADSS1, ADSS2, AFP, AGAP3, AGO2, AGTRAP, AHCYL1, AHNAK, AIF1,
AIFM1, AIMP1, AK1, AK2, ALAS2, ALCAM, ALDH2, ALDH3A2, ALDH7A1, ALDH9A1, ALDOA, ALDOB, ALDOC, ALOX12P2, ALPG, ALPL, ALX3, ALYREF, AMBRA1, AMD1, ANAPC1, ANAPC5, ANKFY1, ANKRD10, ANKZF1,
ANLN, ANP32A, ANP32B, ANP32E, ANPEP, ANXA1, ANXA2, ANXA3, ANXA4, ANXA6, ANXA7, ANXA8, AP1AR, AP1G1, AP1S1, AP5S1, APC2, APEX1, APH1A, API5, APLP2, APMAP, APOA2, APOBEC1, APOC2,
APOD, APOE, APP, APRT, AQP9, AQR, ARF4, ARFGEF1, ARFRP1, ARGLU1, ARHGDIA, ARHGDIB, ARHGEF1, ARHGEF7, ARID1A, ARIH1, ARL2BP, ARL4C, ARL5A, ARMC10, ARNT, ARPC1B, ARPC3, ARSA, ASAP1,
ASB3, ASF1A, ASF1B, ASH1L, ASIP, ASNS, ASXL1, ATF2, ATF3, ATP13A3, ATP1A1, ATP1B3, ATP2A1, ATP2A3, ATP5F1A, ATP5F1C, ATP5F1E, ATP5IF1, ATP5MC1, ATP5MC2, ATP5MJ, ATP5MK, ATP5PF, ATP5PO, ATP6AP1,
ATP6V0A1, ATP6V0C, ATP6V0D1, ATP6V0E1, ATP6V1A, ATP6V1B2, ATP6V1C1, ATP6V1E1, ATP6V1G1, ATXN10, AURKA, AURKAIP1, AURKB, AVIL, AZGP1, B2M, B4GALT6, BABAM1, BACC1, BACH1, BAG2, BAG6, BAIAP2, BANF1, BASP1,
BATF, BAX, BAZ1B, BCAP29, BCAP31, BCAT1, BCAT2, BCL10, BET1L, BGLAP, BID, BIRC2, BIRC5, BKGD, BLMH, BLNK, BMPR1B, BNIP1, BNIP3, BNIP3L, BOLA2, BOP1, BPNT2, BRD4, BRD7,
BRI3, BRIX1, BTBD17, BTD, BTF3, BTG3, BTK, BUB1, BUB3, BUD31, BZW1, BZW2, C11orf58, C1QA, C1QB, C1QC, C3AR1, C6orf62, CA2, CACNA1E, CAD, CADM1, CALCA, CALM2, CALM3,
CAND1, CAPN1, CAPN2, CAPN3, CAPNS1, CAPRIN1, CAPZA1, CAPZA2, CAPZB, CARD19, CARS1, CASK, CASP2, CASP3, CASP9, CBFB, CBX3, CBX5, CBX6, CBX7, CCDC154, CCDC50, CCL1, CCL17, CCL2,
CCL25, CCL3, CCNA1, CCNA2, CCNB1, CCNB2, CCND1, CCNF, CCNI, CCNL2, CCNT1, CCT3, CCT4, CCT5, CCT6A, CCT7, CCT8, CD151, CD2, CD247, CD276, CD28, CD300C, CD37, CD3G,
CD40, CD44, CD47, CD48, CD52, CD53, CD5L, CD68, CD72, CD79B, CD81, CD8B, CD9, CD93, CDC20, CDC25A, CDC25C, CDC26, CDC34, CDC37, CDC42EP4, CDC42SE1, CDC42SE2, CDC45, CDC50A,
CDC5L, CDC6, CDCA4, CDCA7, CDCA7L, CDCA8, CDH4, CDIP1, CDK1, CDK2AP1, CDK2AP2, CDK4, CDON, CDT1, CDV3, CEACAM1, CEBPA, CEBPB, CEBPD, CEBPZ, CEL, CELSR2, CEP295, CEP295NL, CEP350,
CES3, CETN3, CFAP20, CFAP68, CGGBP1, CHCHD10, CHCHD3, CHD1, CHEK2, CHERP, CHKA, CHORDC1, CHRNE, CHTF8, CIAO2B, CISD1, CITED2, CKAP2, CKAP4, CKB, CKMT2, CKS1B, CLCN3, CLGN, CLIC3,
CLK1, CLK2, CLNS1A, CLP1, CLPB, CLPTM1L, CMC2, CNBP, CNDP2, CNN2, CNOT1, CNOT3, CNTROB, COA3, COG8, COL18A1, COL26A1, COL5A1, COMMD2, COMMD4, COMMD9, COMTD1, COPA, COPB1, COPS3,
COPS4, COPS5, COPS7B, COPZ1, COPZ2, COQ3, COQ4, CORO1A, CORO1B, CORO1C, CORT, COX18, COX5B, COX6C, COX7A2, COX7B, COX7C, CPD, CPQ, CPSF3, CPSF4, CPSF7, CPT1A, CPXM2, CRAT,
CRB3, CRCT1, CRIP1, CRLF3, CRNKL1, CRY1, CRYBB2, CS, CSDE1, CSF1R, CSF2RA, CSF2RB, CSF2RBP1, CSF3R, CSK, CSNK1A1, CSNK2A1, CSNK2A2, CSRP2, CST3, CST8, CSTB, CSTF1, CTBP1, CTBP2,
CTCF, CTF1, CTNND1, CTPS1, CTSA, CTSB, CTSD, CTSH, CTSK, CTSL, CTSS, CTSZ, CUEDC1, CUL1, CUL2, CUL3, CUTA, CWC15, CWC22, CWF19L1, CX3CL1, CX3CR1, CXXC1, CYB5A, CYB5B,
CYB5R1, CYB5R4, CYBB, CYC1, CYFIP2, CYP2F1, CYP4F12, CYRIB, CYTH1, CYTIP, DAD1, DAP3, DBI, DBP, DCAF1, DCAF12, DCK, DCPS, DCTPP1, DCUN1D5, DDB1, DDIT4, DDOST, DDX1, DDX18,
DDX19A, DDX21, DDX24, DDX39B, DDX3X, DDX47, DEDD, DEF8, DEK, DGKA, DHODH, DHRS3, DHRS4, DHRS7B, DHX30, DHX9, DIAPH1, DIO2, DIPK2A, DLD, DLG3, DLGAP4, DMRTB1, DNAH8, DNAJA3,
DNAJB11, DNAJC2, DNAJC4, DNAJC7, DNAJC8, DNAJC9, DNAL4, DNASE1L1, DNM1, DNMT1, DNTTIP2, DPM1, DPM3, DPP7, DR1, DRC4, DRG1, DSC1, DTL, DTYMK, DUSP6, DYNLL2, DYNLT1, E2F8, EBI3,
ECI1, ECT2, EDN2, EED, EEF2, EEF2K, EEPD1, EFL1, EFNA4, EFTUD2, EGFL8, EGLN2, EGR2, EI24, EID1, EIF1, EIF1AX, EIF1B, EIF2AK2, EIF2B4, EIF2B5, EIF2S1, EIF2S3, EIF3A, EIF3B,
EIF3C, EIF3D, EIF3G, EIF3L, EIF3M, EIF4B, EIF4E, EIF4G1, EIF5, ELAVL1, ELL2, ELN, ELOA, ELOC, ELOF1, ELP3, EMC8, EMG1, EMP1, EMP3, ENDOU, ENO1, ENO3, ENOPH1, ENTPD1,
EPB41, EPB41L1, EPHB4, EPN1, EPRS1, ERCC2, ERO1A, ERP29, ERP44, ESR1, ESYT1, ETF1, ETFA, ETFB, ETNK1, ETS2, EVI2A, EWSR1, EXOSC5, EXOSC7, EXT1, EXTL3, EZH2, F10, F7,
FAAH, FAAP20, FABP5, FABP9, FADS1, FAF1, FAH, FAM120A, FAM151A, FAM162A, FAM167B, FAM20C, FAM3A, FAM3C, FAM50A, FAM76B, FARSA, FARSB, FASN, FASTKD4, FBL, FBLN2, FBXO45, FCF1, FCGR1A,
FDPS, FDX2, FDXR, FEZ2, FGF1, FGF11, FGFR1, FGR, FIGNL1, FKBP1A, FKBP3, FKBP4, FKBP5, FLII, FLNB, FLT4, FMC1, FMNL1, FMO5, FN1, FNBP1, FOLR1, FOLR2, FOXF1, FOXK2,
FOXM1, FOXO3, FPGS, FSHB, FTL, FUBP1, FURIN, FXR2, FXYD2, FXYD3, FXYD5, FYRD1, FZD3, FZD9, G0S2, G3BP1, G3BP2, G6PD, GAA, GAB2, GABARAP, GABRD, GADD45A, GADD45B, GALM,
GALNT2, GANAB, GAR1, GARS1, GART, GAST, GATM, GCG, GCGR, GCLM, GCOM1, GDAP2, GDF3, GFER, GGT5, GHR, GJA8, GJB2, GLA, GLB1, GLI2, GLOD4, GLRX3, GLTP, GLYCAM1,
GM2A, GMIP, GNA12, GNB1, GNB3, GNB5, GNG4, GNG5, GNGT2, GNPDA1, GNPTG, GNS, GON4L, GORASP2, GOSR2, GPAA1, GPAM, GPC1, GPN1, GPR12, GPR132, GPR137B, GPR33, GPS2, GPSM3,
GPX3, GRB10, GRINA, GRN, GRSF1, GSPT1, GSR, GSTA1, GSTM1, GTF2A2, GTF2H1, GTF2H4, GTF3A, GTPBP4, GTSE1, GUCA1A, GUCD1, GZMH, H1-0, H1-2, H2AC4, H2AX, H2AZ1, H2BC17, H2BC4,
HACD3, HACL2, HADHB, HAGH, HAMP, HARS1, HAT1, HAUS3, HAX1, HBS1L, HCFC1, HCFC1R1, HCLS1, HDAC2, HDGF, HDHD5, HDLBP, HELB, HERC1, HEXA, HIBADH, HIF1A, HIKESHI, HINT1, HIRA,
HIVEP3, HJURP, HK2, HLA-A, HLA-DMA, HLA-DMB, HLA-DQA1, HLA-DQB1, HLA-DRB5, HLA-G, HMBOX1, HMBS, HMGB1, HMGB2, HMGCS1, HMGN1, HMGN5, HMOX2, HNF1B, HNRNPA1, HNRNPA2B1, HNRNPD, HNRNPDL, HNRNPH1, HNRNPH3,
HNRNPK, HNRNPLL, HNRNPM, HOMER1, HOMER3, HOPX, HOXA4, HOXA7, HOXB6, HOXB9, HP1BP3, HPCA, HPCAL1, HPD, HPRT1, HSBP1, HSD17B10, HSD17B11, HSD17B8, HSD3B1, HSD3B7, HSDL2, HSP90AA1, HSP90AB1, HSP90B1,
HSPA4, HSPA4L, HSPA5, HSPA9, HSPD1, HSPE1, HSPH1, IARS1, IARS2, ID1, IDH3A, IDH3G, IDI1, IDUA, IER3, IFI16, IFI27L1, IFI35, IFNA1, IFNA4, IFNA5, IFNGR1, IFRD2, IGF1, IGFBP2,
IGFBP7, IGSF10, IK, IKBKB, IKBKE, IL10RB, IL11, IL12A, IL13RA1, IL1B, IL1R2, IL36RN, IL4R, ILF3, ILK, ILKAP, IMP3, IMP4, IMPDH2, INA, INCENP, INO80E, INPP5B, INPP5D, INPP5K,
INSL3, INSRR, INTS3, INTS5, INTS7, IPO4, IPO5, IPO8, IQGAP1, IQGAP3, IRAG2, IRF7, IRF8, IRGM, IRS2, ISCA2, ISG15, ISG20, ISYNA1, ITGA3, ITGAE, ITGAL, ITGAM, ITGAX, ITGB1,
ITGB1BP1, ITGB2, ITGB5, ITGB7, ITM2B, ITPA, ITPR2, ITSN1, IVL, IVNS1ABP, JAM3, JKAMP, JOSD1, JOSD2, JUND, JUP, KANK3, KAT2A, KAT2B, KAT7, KAZALD1, KCNA6, KCNA7, KCNB1, KCNC3,
KCNH1, KCNJ1, KCNJ4, KCNJ9, KCNN1, KCNN4, KDELR2, KDM3A, KDM3B, KDM5D, KIAA0930, KIF20A, KIF22, KIF23, KIF2C, KIF4A, KIFC2, KITLG, KLF10, KLF13, KLF2, KLF3, KLF6, KLF9, KLK3,
KLK8, KLRC1, KMT2A, KMT5A, KPNA3, KPNB1, KRR1, KRT16, KRT20, KRT84, KRTCAP2, KSR1, LAMB2, LAMP1, LAMP2, LAMTOR3, LAMTOR4, LAPTM5, LARGE1, LARP1, LARP7, LARS1, LASP1, LAT2, LBR,
LCP1, LCP2, LDB1, LDHA, LEP, LEPROT, LGALS1, LGALS3, LGALS3BP, LGMN, LILRB3, LILRB4, LIMA1, LIN9, LIPC, LITAF, LMAN1, LMAN2, LMNB1, LMNB2, LMX1B, LPAR1, LPP, LRBA, LRP1,
LSM1, LSM14A, LSM2, LSM3, LSP1, LSS, LST1, LTAP1, LTB, LTC4S, LXN, LY6E, LYL1, LYPLA1, LYPLA2, LYZ, M6PR, MACIR, MACROH2A1, MAD2L1, MAFB, MAGOH, MAN1A1, MAN2B1, MANF,
MAP1LC3B, MAP2K3, MAP2K5, MAP3K6, MAP4K4, MAP6, MAPK1, MAPKAPK2, MAPRE1, MAPRE3, MAPT, MARCHF5, MARCKS, MARCKSL1, MARK2, MARK3, MARS1, MAT2A, MATR3, MBNL1, MCL1, MCM10, MCM2, MCM3, MCM4,
MCM5, MCM7, MDFI, MDFIC, MDH2, MECR, MED22, MED24, MEF2C, MEIS3, MEMO1, METAP1, MFGE8, MFHAS1, MGAT1, MIA2, MINDY1, MIOX, MKI67, MKNK2, MLEC, MMP12, MMP17, MMP24, MMP9,
MNT, MOGS, MOK, MORF4L2, MPEG1, MPO, MPP1, MPRIP, MRAP, MRAS, MRFAP1, MRM3, MRPL13, MRPL18, MRPL2, MRPL20, MRPL21, MRPL24, MRPL30, MRPL33, MRPL35, MRPL37, MRPL38, MRPL39, MRPL4,
MRPL41, MRPL45, MRPL48, MRPL49, MRPL51, MRPL52, MRPL53, MRPS11, MRPS12, MRPS14, MRPS17, MRPS18B, MRPS21, MRPS26, MRTO4, MSMO1, MSRB1, MTHFD2, MXD4, MYADM, MYBBP1A, MYBL2, MYD88, MYDGF, MYEF2,
MYH8, MYH9, MYL3, MYO10, MYO1D, MYO1E, MYO1F, MYO5B, MYO7A, MYOM1, MZT2A, N4BP1, NAA35, NAA38, NAA40, NAA60, NAA80, NAB1, NAGA, NAGK, NAGLU, NAMPT, NANS, NAP1L1, NAP1L4,
NARS1, NAV2, NAXE, NCAM1, NCAN, NCDN, NCF1, NDE1, NDFIP1, NDRG1, NDUFA5, NDUFA9, NDUFAB1, NDUFB10, NDUFB2, NDUFB3, NDUFB6, NDUFB8, NDUFC1, NDUFS1, NDUFS2, NDUFS5, NDUFS6, NDUFV1, NDUFV2,
NECAP1, NEFM, NEK2, NEK4, NEU1, NF2, NFE2, NFIA, NFIC, NFKB1, NFYA, NGDN, NHERF1, NHERF2, NHP2, NHSL2, NHSL3, NID2, NINJ1, NIP7, NIPBL, NKAIN1, NKIRAS2, NME1, NNAT,
NOC4L, NONO, NOP10, NOP16, NOP2, NOTCH1, NPC1, NPC2, NPHP1, NPM1, NPTN, NPY, NR1H2, NR5A1, NRAP, NRAS, NRDC, NRL, NRP1, NSDHL, NSMCE1, NSMCE4A, NSUN2, NT5C3B, NT5DC2,
NTRK2, NUBP1, NUCKS1, NUDC, NUDCD2, NUDT21, NUDT9, NUP107, NUP50, NUP54, NUP62, NUP85, NUP88, NUSAP1, OAT, OAZ3, ODC1, OGA, OGFR, OLA1, OPRPN, ORC6, OSER1, OSTC, OSTF1,
OTUD4, OTUD5, P2RX1, P2RX4, P2RY2, P3H4, PABPN1, PAFAH1B2, PAIP2B, PAK4, PALM, PAPOLA, PAQR7, PARK7, PARL, PAX4, PBRM1, PC, PCBD2, PCBP1, PCBP2, PCBP4, PCDHA1, PCK2, PCNA,
PCNP, PCP4, PCSK5, PCYT2, PDAP1, PDC, PDCD2L, PDCD5, PDE6D, PDE9A, PDGFA, PDGFRB, PDHA1, PDHB, PDIA3, PDIA6, PDK1, PDK3, PDLIM1, PDRG1, PDXDC1, PDXK, PDZD11, PDZK1, PEA15,
PEX11B, PFDN2, PFDN6, PFKFB3, PFKL, PFKP, PGAM1, PGD, PGM2, PHC2, PHETA1, PHF5A, PHLDA3, PHPT1, PI4K2A, PI4KA, PIAS2, PIGQ, PIM1, PIMREG, PIP5K1A, PITHD1, PITPNA, PITPNB, PKM,
PKP2, PKP4, PLA2G4A, PLA2G5, PLAC8, PLAUR, PLCB3, PLD3, PLD4, PLEKHO1, PLIN2, PLIN4, PLK1, PLK2, PLK4, PLOD3, PLRG1, PLSCR1, PLXND1, PMF1, PMP22, PNP, POFUT2, POLA1, POLA2,
POLD1, POLD2, POLD4, POLDIP3, POLE3, POLR1A, POLR1C, POLR1H, POLR2D, POLR2E, POLR2F, POLR2H, POLR2J, POM121, PON2, POU2AF1, POU6F1, PPA1, PPIF, PPM1B, PPM1G, PPP1CB, PPP1CC, PPP1R17, PPP2R5C,
PPP4C, PPP5C, PRDX2, PRDX3, PRDX4, PRDX5, PRDX6, PREB, PRELID3B, PRIM2, PRKAR2A, PRKCB, PRKCD, PRKCQ, PRKCSH, PRM2, PRMT1, PROS1, PRPF31, PRPF6, PRPF8, PRPH, PRPS1, PRPSAP1, PRR13,
PRRC2A, PSAP, PSAT1, PSCA, PSMA1, PSMA2, PSMA6, PSMA7, PSMB1, PSMB10, PSMB2, PSMB4, PSMB7, PSMB8, PSMC1, PSMC3, PSMC5, PSMC6, PSMD1, PSMD10, PSMD11, PSMD12, PSMD14, PSMD3, PSMD4,
PSMD5, PSMD6, PSMD7, PSME1, PSME2, PSMG1, PSMG4, PSPH, PSTPIP1, PTAFR, PTCD2, PTDSS2, PTEN, PTGES3, PTGIR, PTGIS, PTK2, PTMA, PTMS, PTOV1, PTP4A2, PTPN1, PTPN18, PTPN22, PTPN5,
PTPN6, PTPN9, PTPRB, PTPRCAP, PTPRVP, PTRH1, PTTG1, PTTG1IP, PUF60, PUM2, PURA, PYCR2, QKI, QRICH1, QSOX1, R3HCC1, R3HDM1, RAB10, RAB11B, RAB20, RAB31, RAB34, RAB3D, RAB7A, RABAC1,
RAC2, RACGAP1, RAD23B, RAD50, RAD51, RALA, RALB, RAMP3, RAN, RANGAP1, RARS1, RASA3, RASGRP2, RASSF5, RBBP4, RBBP6, RBBP7, RBCK1, RBL1, RBM14, RBM17, RBM3, RBM38, RBM39, RBMX,
RBX1, RCC1, RCC2, RCOR1, RDX, REEP1, RENBP, REPIN1, RET, REX1BD, RFC1, RFC5, RFXANK, RGL2, RGS10, RGS19, RGS4, RHOA, RHOB, RHOC, RHOT1, RIC8A, RIN2, RMND5A, RNASEH2C,
RNASET2, RNF11, RNF13, RNF141, RNF4, RNH1, RNPEP, RNPEPL1, RNPS1, RO60, RPA2, RPA3, RPL10A, RPL22, RPL24, RPL28, RPL29, RPL32, RPL34, RPL36, RPL36AL, RPL37, RPL37A, RPL39L, RPL6,
RPL7, RPL8, RPN1, RPN2, RPP25L, RPRD1B, RPS12, RPS17, RPS27, RPS3, RPS4X, RPS5, RPS6, RPS6KA1, RPS6KA2, RPS6KA4, RPUSD4, RRAD, RRAS, RRH, RRM1, RRM2, RRP1B, RRS1, RSL1D1,
RSPO1, RSU1, RTCB, RTRAF, RUVBL1, RUVBL2, RXRA, RXRG, S100A1, S100A10, S100A13, S100A6, S1PR4, SAA2, SAA3P, SACK1E, SAE1, SAFB, SAMHD1, SAMM50, SAP30L, SART3, SAT1, SBF2, SCAF11,
SCARB1, SCARB2, SCD5, SCN8A, SCPEP1, SCT, SDHC, SDHD, SEC11A, SEC14L1, SEC23B, SEC23IP, SEC24C, SEC31A, SEC61A1, SEC61B, SEC61G, SELENOK, SELENOT, SELPLG, SEMA3B, SEMA3F, SEMA4A, SEMA4D, SEMA6A,
SENP3, SEPHS2, SEPTIN2, SEPTIN4, SEPTIN5, SEPTIN7, SEPTIN9, SERINC3, SERP1, SERPINA5, SERPINB6, SERPIND1, SERTAD1, SESN1, SET, SETDB1, SF3A1, SF3A2, SF3A3, SF3B1, SF3B3, SF3B5, SF3B6, SFMBT2, SFPQ,
SFRP4, SFTPB, SFXN1, SGCD, SGK1, SGPL1, SH2B3, SH3RF1, SHC1, SHC3, SHISA5, SHMT1, SHMT2, SIAH1, SIDT2, SIN3A, SINHCAF, SIPA1, SIRPA, SIT1, SIVA1, SKIC8, SKP1, SLC11A1, SLC12A5,
SLC15A2, SLC1A5, SLC22A6, SLC23A2, SLC23A3, SLC25A1, SLC25A11, SLC25A19, SLC25A36, SLC25A39, SLC25A4, SLC25A5, SLC2A1, SLC2A3, SLC31A1, SLC35B1, SLC38A2, SLC39A7, SLC39A8, SLC46A1, SLC50A1, SLC6A13, SLC6A8, SLC71A1, SLC7A5,
SLC7A7, SLC7A8, SLFN12L, SLIRP, SLK, SLMAP, SLPI, SLTM, SMARCA4, SMARCA5, SMARCC1, SMC2, SMC4, SMIM11, SMIM14, SMNDC1, SMS, SNAP47, SNCG, SND1, SNORA11, SNORA2C, SNORA3A, SNORA40, SNORA62,
SNORA64, SNORA66, SNORA75, SNORA77, SNORD14C, SNORD30, SNORD34, SNORD46, SNORD68, SNORD69, SNORD77, SNORD83B, SNORD86, SNORD95, SNRNP25, SNRNP27, SNRNP40, SNRPA, SNRPA1, SNRPB, SNRPD2, SNRPE, SNX2, SNX3, SNX5,
SOD1, SON, SP1, SPATA13, SPATS2, SPCS2, SPDL1, SPECC1, SPNS1, SPOUT1, SPRED2, SPTBN1, SQLE, SQOR, SRCIN1, SRGN, SRM, SRP68, SRPK1, SRRM1, SRRT, SRSF11, SRSF2, SRSF5, SRSF6,
SRSF9, SRY, SS18, SSBP1, SSNA1, SSR1, SSR2, SSR3, SSRP1, SSTR5, ST13, ST3GAL1, ST3GAL5, ST3GAL6, ST6GAL1, ST8SIA4, STAB1, STAG2, STAM2, STARD7, STAT5A, STAT6, STAU1, STIM1, STMN1,
STMN4, STRN3, STT3A, STT3B, STUB1, STX4, STX6, STX7, STXBP1, SUCLA2, SUCLG1, SUCLG2, SUDS3, SULT1B1, SUMO1, SUMO3, SUN1, SUPT6H, SURF1, SURF2, SWI5, SYCN, SYK, SYNGR1, SYNJ2BP,
SYNRG, SYT10, SYT5, TAB2, TACSTD2, TADA1, TAF11, TAF15, TAF1B, TAF9, TAGLN2, TAGLN3, TALDO1, TANC1, TAOK3, TAP1, TARS1, TARS2, TBC1D22A, TBCB, TBL1X, TBPL1, TBX2, TBXAS1, TCEA1,
TCEAL9, TCF19, TCF4, TCIRG1, TCN2, TCP1, TDG, TDRP, TEAD2, TEKT1, TENM1, TENM4, TEP1, TEX9, TFDP1, TFIP11, TFRC, TGFBI, TGFBR3, TGIF2, THAP4, THOC3, THRAP3, THUMPD3, TIAL1,
TIMCC, TIMM17A, TIMM8B, TIMP2, TIPIN, TIPRL, TK2, TKT, TLN1, TM2D3, TM9SF1, TMCO1, TMED2, TMED7, TMEM123, TMEM126A, TMEM176A, TMEM176B, TMEM179B, TMEM205, TMEM37, TMEM41B, TMEM70, TMPO, TMSB10,
TMX1, TMX2, TNFRSF11A, TNFRSF1B, TNFRSF8, TNFSF12, TNFSF9, TNIP1, TNNT1, TNNT3, TNP2, TNPO1, TNPO2, TNPO3, TNS2, TNXB, TOLLIP, TOMM40, TOMM5, TOMM7, TOP1, TOP2A, TOPBP1, TOX4, TP53,
TP53INP2, TP63, TPI1, TPM4, TPP1, TPRA1, TPST1, TRAM1, TRIM27, TRIM28, TRIM47, TRIM59, TRMT1, TRMT2A, TRNT1, TSC2, TSC22D4, TSFM, TSLIG3A, TSNAX, TSPAN4, TSPO, TSR1, TSR3, TTK,
TUBA3E, TUBB, TUBB2B, TUBB3, TUBB6, TUBG1, TUBGCP4, TULP4, TWF2, TXNDC12, TXNDC17, TXNDC5, TXNRD1, TXNRD3, TYMS, TYROBP, TYSND1, UBA1, UBA2, UBA7, UBAP2L, UBE2A, UBE2J2, UBE2M, UBE2N,
UBE2O, UBE2S, UBE4B, UBFD1, UBL3, UBQLN1, UBTF, UBXN4, UBXN6, UFC1, UFM1, UGDH, UHRF1, UNC119, UNC50, UNC93B1, UNG, UOX, UQCR10, UQCR11, UQCRC1, UQCRQ, URM1, UROD, USE1,
USP1, USP10, USP18, USP19, USP21, USP34, USP7, USP8, UTP14A, UTP20, UTP3, VAMP3, VAMP8, VAPA, VARS1, VASP, VAV1, VCP, VLDLR, VMA12, VPS25, VPS4B, VPS53, VRK3, VTA1,
VTN, WARS1, WASF2, WBP11, WBP2, WDR13, WDR26, WDR43, WDR45, WDR48, WWC1, XBP1, XIRP1, XIST, XPO1, XPO7, XPOT, XRCC1, XRCC6, YARS1, YBX3, YIPF1, YIPF5, YPEL3, YTHDC1,
YTHDF1, YWHAE, YWHAG, YY1, ZBTB14, ZBTB16, ZBTB45, ZC3H14, ZC3H15, ZCRB1, ZDHHC16, ZFAND5, ZFP36, ZFP36L1, ZFP36L2, ZFR, ZMAT3, ZMYND11, ZNF207, ZNF574, ZNF622, ZNF639, ZNF703, ZNF706, ZNRD2,
ZNRF1, ZNRF2, ZRANB2, ZRSR2P1, ZSCAN21, ZSWIM1, ZWINT

Set: 15474998-tableS1c
Study: PMID:15474998
Link: http://genesigdb.org/genesigdb/signaturedetail.jsp?signatureId=15474998-tableS1c
